GTP biosynthetic process
Candida tropicalis MYA-3404, Gene Ontology annotations

The chemical reactions and pathways resulting in the formation of GTP, guanosine triphosphate.

Identifier: GO:0006183
Synonyms: GTP anabolism; GTP biosynthesis; GTP formation; GTP synthesis
Parent terms: is a nucleoside triphosphate biosynthetic process; is a purine ribonucleotide biosynthetic process; is a purine ribonucleoside triphosphate biosynthetic process; is a GTP metabolic process
Aspect: biological process
Evidence codes: IEA electronic annotation

Genes annotated directly (1):
- YNK1 (nucleoside diphosphate kinase): acts upstream of or within, IEA
